# SOX12 (SRY-box transcription factor 12)

Organism: Homo sapiens
Source: ChEA3 tissue library, pancreas
Content: genes co-expressed with the factor in samples of this tissue

Co-expressed genes (300):
CBARP FGD1 ASXL1 RNF44 NDST1 FAM171A2 PTBP1 CASKIN1 HCFC1 GAREM2 LLGL1 SPINDOC MAML1 ZMYM3 MAZ BRSK2 PALM OPRL1 GRINA CCNJL FZD2 CIB2 U2AF2 C2CD4C CHST14
KHSRP RPRM TCF3 FOXK2 TM9SF4 SHC1 GGN DVL2 CDK16 MEN1 PTDSS2 NRARP SELENON TRIM28 AKT1S1 PEX14 HNRNPA0 MVB12B CTXN1 NTN3 PTMS CERS1 AMOTL2 PELP1 DNAAF5
CTB-50L17.10 XXYLT1 RTN4R ADGRB2 DBN1 CUL7 LRRC4B ZBTB45 ASIC1 B4GALT2 NHLRC4 ELFN1 RCOR2 TMEM201 NT5DC2 UBA1 RNF208 CHERP NLGN2 H2AX ENTREP3 ZNF768 PHF13 MBOAT7 BCAM
CARM1 FAM53A SGTA NFRKB B4GALNT4 CCDC102A PRKCSH BCORL1 TAB1 C20orf96 PPP2R3B TESMIN BAG6 MEX3D EP400 NR2F6 LRFN1 MLLT1 SARS2 ORAI1 DYRK1B APC2 ZNF764 PLCG1 SAMD1
RPAP1 ATP5MF-PTCD1 WIZ ILF3 KCTD15 NACC1 KLF16 IPO9 FSCN1P1 ERF CTD-2021A8.2 CDAN1 MEGF8 ANKRD52 SKI SF1 TSPAN4 TTYH3 GPR137 PPP1R26 PATZ1 CCN1 NME4 ADGRL1 LMX1B
UPF1 DLX4 RYR1 LBX2 PCBP4 DLK2 VPS37D PPP2R5D ADISSP SSC4D ISYNA1 FJX1 CSPG5 ULK1 TENT5B RAC3 SMPD4 RAVER1 FASN NXN JPH3 CAD RCC1L SLC16A13 CYTH3
DBNDD1 PLIN3 CAP2 ZDHHC18 BRME1 BSG DHX37 SLC25A22 DEAF1 SMO ZNF696 TCF7L1 ERCC2 PROC CTIF SH3BP5L UBE2M IRF2BPL FOXRED2 IGF2BP2 ZNF512B TP73 EPOP MLST8 EIF4G1
MCM2 PRRC2B TEDC2 LMNB2 CRTC1 CELSR2 NIPSNAP1 P3H4 KCTD17 CABLES2 BASP1 BRSK1 POFUT1 UBQLN4 KREMEN2 FBRSL1 NSD2 SYDE1 ZMYND19 RP11-496I2.5 MYBBP1A TMEM221 FGF11 CDC25B NECAB3
POLR2A BAHCC1 CBX2 SCAMP4 ZFP64 EEF2 ARID3A CNOT3 RP11-577H5.5 WNT5B FZD9 CYP4F27P DDX54 PLEKHG4B PBX2 NAA40 CPNE1 NUP210 GCN1 MFGE8 THOP1 RBM42 EMD PIK3R2 GDF1
KIF7 GALK1 NINL GALNS RIMS4 KLC2 GPS1 SH2D5 CTC-360G5.8 FSCN1 SETD1A PARP4P2 SLC4A2 RIC8A PYCR1 PARD6G SUFU ZNF219 ARHGAP39 PLPPR3 PTK7 ARMC6 RPTOR RNF26 NAT14
PFAS SIX5 MBD3 TIMELESS SLC35A2 LRFN3 MYO1C FAM220CP HNRNPUL1 SMARCD1 KIFC1 RGS9BP IGDCC3 PURG GATA4 ART5 CENPO FBXW9 ZC3H18 CPSF4 HES4 DVL3 FIGNL2 ZBTB12 GOLGA2P10
WASF1 TSSK6 NOTCH1 RP4-669L17.8 EMID1 ENTR1 SLC38A12 CTD-2545G14.7 IFT140 ANKRD13B CENPVL1 RP11-141O19.1 ATG9A ELAVL1 GFRA3 POLD1 ABC13-48559800H2.1 SENP3 HS3ST4 CAMKV YAP1 YIF1B STOX1 DUSP15 DLG5
